MG(22:5(4Z,7Z,10Z,13Z,16Z)/0:0/0:0)
Homo sapiens, Harmonizome dataset HMDB Metabolites of Enzymes

Link: http://www.hmdb.ca/metabolites/HMDB11585
Set type: metabolite
Association: protein-metabolite associations by manual literature curation
Measurement: association by literature curation

Genes (8):
- AGK (acylglycerol kinase)
- MGLL (monoglyceride lipase)
- LIPE (lipase E, hormone sensitive type)
- MOGAT3 (monoacylglycerol O-acyltransferase 3)
- ENPP6 (ectonucleotide pyrophosphatase/phosphodiesterase 6)
- MOGAT1 (monoacylglycerol O-acyltransferase 1)
- ACP6 (acid phosphatase 6, lysophosphatidic)
- MOGAT2 (monoacylglycerol O-acyltransferase 2)
